RIR
Caenorhabditis elegans, Alliance of Genome Resources curated wild-type expression

Neuron class of one ring interneuron.

Identifier: WBbt:0005047
Parent terms: is a interneuron; is a head neuron; is a nerve ring neuron; is a embryonic cell; part of ventral ganglion (ant)

Genes expressed here (24):
- ceh-74 (Homeobox domain-containing protein): (L4 larva Ce, in situ reporter) PMID:32814896
- ceh-30 (Homeobox protein ceh-30): (L4 larva Ce, in situ reporter) PMID:32814896
- ceh-21 (Homeobox protein ceh-21): (L4 larva Ce, in situ reporter) PMID:32814896
- cho-1 (High-affinity choline transporter 1): (Nematoda Life Stage, in situ reporter) PMID:33378642; (Nematoda Life Stage, in situ reporter) PMID:26705699
- ceh-39 (Homeobox protein ceh-39): (L4 larva Ce, in situ reporter) PMID:32814896
- ceh-44 (Homeobox protein cut-like ceh-44): (L4 larva Ce, expression assay) PMID:32814896
- ceh-38 (Homeobox protein ceh-38;One cut domain family member): (L4 larva Ce, in situ reporter) PMID:32814896
- nsy-7 (Transcription factor nsy-7): (L4 larva Ce, in situ reporter) PMID:32814896
- ceh-58 (Homeobox domain-containing protein): (L4 larva Ce, expression assay) PMID:32814896
- ceh-88 (Homeobox domain-containing protein): (L4 larva Ce, in situ reporter) PMID:32814896
- zfh-2 (Zinc Finger and Homeobox;Zinc finger homeobox protein 4;Zinc finger protein): (L4 larva Ce, expression assay) PMID:32814896
- ceh-100 (Homeobox domain-containing protein): (L4 larva Ce, expression assay) PMID:32814896
- unc-17 (Vesicular acetylcholine transporter unc-17): (Nematoda Life Stage, in situ reporter) PMID:26705699
- unc-86 (Transcription factor unc-86): (L4 larva Ce, expression assay) PMID:32814896; (Nematoda Life Stage, immunohistochemistry) PMID:2257628; 1 more
- ceh-82 (Homeobox domain-containing protein): (L4 larva Ce, in situ reporter) PMID:32814896
- nhr-67 (Nuclear hormone receptor family member nhr-67): (Nematoda Life Stage, in situ reporter) PMID:19641012
- ceh-89 (Homeodomain-only protein): (L4 larva Ce, expression assay) PMID:32814896
- efn-2 (Ephrin RBD domain-containing protein): (Nematoda Life Stage, in situ reporter) PMID:23979582
- pha-4 (Defective pharyngeal development protein 4): (Nematoda Life Stage, in situ reporter) PMID:18587405
- ceh-41 (Homeobox domain-containing protein): (L4 larva Ce, in situ reporter) PMID:32814896
- glr-2 (Glutamate receptor 2): (Nematoda Life Stage, in situ reporter) PMID:15371514; (Nematoda Life Stage, in situ reporter) PMID:11222641
- mbr-1 (Mblk-1-related factor 1): (Nematoda Life Stage, in situ reporter) PMID:33378642
- zag-1 (Zinc finger E-box-binding homeobox protein zag-1): (L4 larva Ce, in situ reporter) PMID:32814896
- ceh-48 (One cut domain family member): (L4 larva Ce, in situ reporter) PMID:32814896
